ZNF143 (zinc finger protein 143)
Homo sapiens, ChEA3 tissue library, brain

Content: genes co-expressed with the factor in samples of this tissue

Co-expressed genes (300):
OR4A46P, TAS2R1, HSPD1P10, GPR39, ZBTB32, PRDM9, PJA1, HMGN2P18, UBE2Q2P12, ALG1L1P, PMS2P1, CKAP2L, ACTG1P17, HOXB13, CRYBB2P1, AC073333.1, RP11-829H16.5, PTTG1, CKS2, CCT3, RP11-572P18.1, SLC4A1APP1, TRIM60P9Y, SLC22A16, TCAP,
INSL6, KDM5A, F2RL3, TAS2R31, RPSAP67, RNF216P1, AC114776.1, GAPDHP40, SPINK1, RP11-81B10.2, FAM106A, ZNF573, SHISAL2A, RP11-216N14.7, AC079355.1, H2AZ1, ZNF66, ARID2, SAR1A, TMIGD2, ZNF286A, RABEPKP1, NDUFA8P1, CSNK1A1, MDS2,
THRAP3, RP11-638L3.4, VN1R84P, SHB, RP11-1236K1.8, THOC1, RP11-1195F20.7, CCAR1, SCB-64M4.1, CYP1A2, PSMA2, MTCYBP18, RP3-403A15.1, LDHB, CNOT9, PPIH, YTHDF2, DYNAP, BZW1, NUP107, RDH16, ZNF839P1, RP11-475E11.9, CTB-1048E9.7, ZNF195,
NOX4, ACER1, DCLRE1C, TRA2A, ARHGAP9, CH17-258A22.4, KCNA7, SLCO5A1, TMEM41B, PSMB5, CFTR, RP11-762B21.5, RP1-217P22.2, KCTD14, LIX1, LSM12, TNS4, HMGN2, ZFP30, TPI1, KRTAP12-2, ANKRD10, PPP6R3, ERVMER34-1, ZNF286B,
ILF2, ATP8B3, PAICS, CUBN, FUT6, NIBAN3, CRYZ, SET, HMGB2, TRAPPC4, IFT74, FANCL, EIF4E, POGLUT1, RO60, RP11-111F16.2, RP11-168J18.6, RDX, SHROOM3, CHP1, RP11-128B16.5, SUPT16H, TDRD1, TAF9B, LDHAL6CP,
MFSD8, OR4A10P, SLC26A8, NOS2P2, SCGN, ESCO2, GPHRB, BEND2, LGSN, GPN1, C1orf167, PSMD11, TMSB15A, GGPS1, ECT2, RP1-76C18.1, IDO2, RP11-101B14.4, TMPRSS11B, HARS1, TMEM270, ACSM3, RP11-550I15.1, GTF3AP2, SOX9,
NUP43, RP11-95I19.2, AURKB, TMEM33, ZNF644, TPM4P1, SCP2, RPL7, ZGRF1, IKZF3, RBPJP6, RRP1B, TOR1AIP2, SLC38A9, WTAP, SRSF10, EXOSC8, RP11-268I9.1, LTN1, DELEC1, ZNF891, RP11-131J4.12, SPAG5, IGDCC4, FPR1,
NUSAP1, RAD21, HMGB1, HAUS8, PTBP2, UTP15, RIC8B, PSMB6, CENPN, STXBP4, INO80D, CREB5, MORF4L1, ERO1A, OCLN, TRIM59, MSANTD1, USH1G, AC011043.1, BIRC5, GPR21, RPS20P25, TOB1, CNN3, COQ5,
PRPF38A, SLC30A7, SLC25A30, ITGB3BP, MIS18BP1, RP11-234B24.6, CABP4, AMD1P4, FAM86B3P, SNRPGP10, XRRA1, CREB1, PPIAP30, COPB1, MED20, EPG5, PDE6A, RP11-286N22.8, ZNF451, CSRP2, GBP4, ZNF93, DSC1, METTL3, PRDX2,
EFCAB3, CA3, CCDC66, TFF2, NEURL3, C2orf68, CHD1, DCAF4L2, EIF4EP1, SRPRB, PRG2, LBR, TCHHL1, ING3, REDIC1, CLPS, POLR2J3, BMS1P1, RPL3, HIF1AP1, RP11-439E19.6, RP11-1113L8.6, PSMB3, TMEM209, RP11-697N18.3,
CDY10P, MAPK1IP1L, SBNO1, THOC2, SLC5A1, OPN1SW, PTMAP1, RRM1, TCEANC, PSPHP1, MTPAP, TRMT11, FAM76A, CAMP, SOCS1, SUPT20H, NUP37, MCM3, RAD51AP1, HRG, COMMD2, SARNP, XRCC4, FBXO48, MRPL57P8,
ZNF98, CDH17, C18orf54, RP11-113D6.10, ZNF124, RP11-500M8.7, RBPJ, PLIN2, TMX1, LCLAT1, SLC35B4, ZNF674, NDC80, PAFAH1B2, THUMPD1, CCDC167, FDFT1, OPRD1, MRE11, TMSB4Y, WNK3, IFT80, GCSAML, GNAI3, PSMA1
